Organism: Xenopus laevis
Source: Gene Ontology annotations
Aspect: biological process
Evidence codes: IEA electronic annotation

Genes annotated directly (3):
- syt11.S (synaptotagmin 11 S homeolog): acts upstream of or within, IEA
- syt4.L (synaptotagmin 4 L homeolog): acts upstream of or within, IEA
- syt4.S (synaptotagmin 4 S homeolog): acts upstream of or within, IEA

Further genes annotated to more specific terms (6):
fmr1.L, rhbdf2.L, rhbdf1.S, foxo1.L, fmr1.S, rhbdf2.S

GO term: negative regulation of secretion by cell
Any process that stops, prevents or reduces the frequency, rate or extent of secretion by cell.
Identifier: GO:1903531
Synonyms: down regulation of cellular secretion; down regulation of secretion by cell; down-regulation of cellular secretion; down-regulation of secretion by cell; downregulation of cellular secretion; downregulation of secretion by cell
Parent terms: is a negative regulation of cellular process; is a negative regulation of secretion; is a regulation of secretion by cell
Regulates: negatively regulates secretion by cell
Child terms with annotated genes: negative regulation of exocytosis (2); negative regulation of hormone secretion (1); negative regulation of protein secretion (4)
